ARFGEF1 (Homo sapiens): relations recorded in curated interaction databases

ARFGEF1 interacts with ACACA (BioGRID) [PMID 35831314]; ACBD3 (BioGRID) [PMID 35831314]; ADGRG2 (BioGRID) [PMID 33961781]; AIFM1 (BioGRID) [PMID 35831314]; AKAP10 (BioGRID) [PMID 35271311]; AKAP12 (BioGRID) [PMID 35831314]; ALDH3A2 (BioGRID) [PMID 26186194]; ARF6 (BioGRID) [PMID 35844135]; ARFGEF2 (IntAct/DIP/BioGRID/HPRD) [PMID 10716990, 19332778, 22084092, 35271311]; ARL1 (BioGRID) [PMID 35844135]; ATG3 (BioGRID) [PMID 35831314]; B3GAT1 (BioGRID) [PMID 34079125]; BET1 (IntAct/BioGRID) [PMID 29568061]; BORA (BioGRID) [PMID 35271311]; BRCA1 (BioGRID) [PMID 26831064]; BSG (BioGRID) [PMID 33961781]; CD244 (BioGRID) [PMID 26186194]; CD40 (BioGRID) [PMID 33961781]; CFTR (IntAct) [PMID 36012204]; CLEC14A (BioGRID) [PMID 33961781]; CLEC2D (BioGRID) [PMID 33961781]; CSGALNACT1 (IntAct/BioGRID) [PMID 26186194, 28514442, 33961781]; CTDP1 (IntAct/BioGRID) [PMID 31240132]; CTNNB1 (BioGRID) [PMID 27162341]; DCTN2 (BioGRID) [PMID 35831314].
ARFGEF1 interacts with DDX39A (BioGRID) [PMID 32393512]; DENND6A (BioGRID) [PMID 34079125]; DGCR2 (BioGRID) [PMID 33961781]; DISC1 (IntAct) [PMID 31413325]; DNAJC13 (BioGRID) [PMID 35271311]; DPY30 (BioGRID) [PMID 20668708, 35271311]; EBAG9 (BioGRID) [PMID 34079125]; EDNRB (IntAct/BioGRID) [PMID 28514442, 33961781]; EFNB1 (BioGRID) [PMID 33961781]; EGFR (BioGRID) [PMID 23956138]; ELOVL5 (BioGRID) [PMID 34079125]; EXOSC3 (BioGRID) [PMID 35831314]; FAM234A (BioGRID) [PMID 33961781]; FBL (IntAct/DIP/BioGRID) [PMID 18292223]; FKBP2 (BioGRID/HPRD) [PMID 12606707]; FPR1 (BioGRID) [PMID 33961781]; FXYD3 (BioGRID) [PMID 33961781]; GCGR (BioGRID) [PMID 33961781]; GJA1 (BioGRID) [PMID 34079125]; GJD3 (BioGRID) [PMID 34079125]; GPR17 (BioGRID) [PMID 33961781]; GPR182 (BioGRID) [PMID 33961781]; GPR45 (BioGRID) [PMID 33961781]; GZMH (BioGRID) [PMID 33961781]; HDAC1 (BioGRID) [PMID 35831314].
ARFGEF1 interacts with HLA-B (IntAct/BioGRID) [PMID 26186194, 28514442, 33961781]; HLA-DMB (BioGRID) [PMID 33961781]; HNF4A (BIND) [PMID 14988562]; HNRNPA3 (BioGRID) [PMID 35831314]; HNRNPDL (BioGRID) [PMID 35831314]; HNRNPM (BioGRID) [PMID 35831314]; HNRNPU (IntAct/BioGRID) [PMID 30021884]; HRAS (BioGRID) [PMID 30639242]; HSD3B7 (BioGRID) [PMID 34079125]; HSPA8 (BioGRID) [PMID 32687490]; HSPH1 (BioGRID) [PMID 35831314]; IGHM (BioGRID) [PMID 33961781]; IPO4 (BioGRID) [PMID 35831314]; ITGA8 (BioGRID) [PMID 33961781]; KANK1 (IntAct/DIP) [PMID 22084092]; KCNH4 (BioGRID) [PMID 33961781]; KIF21A (IntAct/DIP) [PMID 19020088, 22084092]; KLRB1 (BioGRID) [PMID 33961781]; KRT8 (IntAct/BioGRID) [PMID 30021884]; LAMP2 (BioGRID) [PMID 34079125]; LAMP3 (IntAct/BioGRID) [PMID 28514442, 33961781, 34079125]; LAMTOR1 (BioGRID) [PMID 34079125]; LMBR1L (BioGRID) [PMID 31073040]; LRPPRC (BioGRID) [PMID 35831314]; LRRC25 (BioGRID) [PMID 33961781].
ARFGEF1 interacts with MFSD4A (BioGRID) [PMID 33961781]; MGARP (BioGRID) [PMID 33961781]; MRPL23 (BioGRID) [PMID 33961781]; MSH2 (BioGRID) [PMID 35271311]; MSH6 (BioGRID) [PMID 35271311]; MSN (BioGRID) [PMID 35831314]; MYCBP (IntAct/BioGRID) [PMID 16866877, 33961781, 35271311]; MYH9 (BioGRID) [PMID 35831314]; MYO9B (IntAct/HPRD) [PMID 15644318]; NCKAP1 (BioGRID) [PMID 35831314]; NCL (IntAct/DIP/BioGRID) [PMID 14973189, 18292223]; NHLH2 (BioGRID) [PMID 33961781]; NHLRC2 (BioGRID) [PMID 31594818]; NPTN (BioGRID) [PMID 33961781]; NPY2R (IntAct/BioGRID) [PMID 28514442, 33961781]; NRBP1 (BioGRID) [PMID 35831314]; NTRK1 (BioGRID) [PMID 25921289]; NUP62 (IntAct/DIP/BioGRID) [PMID 14973189, 18292223]; OPALIN (BioGRID) [PMID 33961781]; ORAI1 (BioGRID) [PMID 33961781]; OSTM1 (BioGRID) [PMID 33961781]; P2RY8 (BioGRID) [PMID 33961781]; PDE3A (IntAct/DIP) [PMID 19332778]; PDIA3 (BioGRID) [PMID 35831314]; PEPD (BioGRID) [PMID 35831314].
ARFGEF1 interacts with PLEKHA4 (BioGRID) [PMID 31091453]; PPP1CC (IntAct/DIP) [PMID 17360629]; PRKAR1A (IntAct/DIP/BioGRID) [PMID 12571360, 19332778]; PRKAR2A (BioGRID) [PMID 35831314]; PRKCI (BioGRID) [PMID 35831314]; PRKCSH (BioGRID) [PMID 35831314]; PRMT5 (BioGRID) [PMID 35831314]; PSMA4 (BioGRID) [PMID 35831314]; PSMC4 (BioGRID) [PMID 35831314]; PTP4A3 (IntAct) [PMID 17353931]; PURA (BioGRID) [PMID 35831314]; PURB (BioGRID) [PMID 35831314]; PVRIG (IntAct/BioGRID) [PMID 26186194, 28514442, 33961781]; RAB11A (BioGRID) [PMID 34079125, 37232246]; RAB2A (BioGRID) [PMID 34079125]; RAB3A (HPRD) [PMID 7532276]; RAB3D (HPRD) [PMID 7532276]; RAB4A (BioGRID) [PMID 34079125]; RAB7A (BioGRID) [PMID 34432599]; RAB8A (HPRD) [PMID 12221131]; RAB8B (HPRD) [PMID 12221131]; RAB9A (BioGRID) [PMID 34079125]; RALBP1 (BioGRID) [PMID 35831314]; RBM5 (HPRD) [PMID 16189514]; RICTOR (BioGRID) [PMID 35973513].
ARFGEF1 interacts with RIGI (BioGRID) [PMID 32513696]; RIPK3 (BioGRID) [PMID 33961781]; SCHIP1 (IntAct) [PMID 20195357]; SEMA4C (BioGRID) [PMID 33961781]; SGCA (BioGRID) [PMID 33961781]; SIGLECL1 (IntAct/BioGRID) [PMID 28514442, 33961781]; SLAMF1 (BioGRID) [PMID 26186194, 33961781]; SLC2A9 (BioGRID) [PMID 33961781]; SLU7 (BioGRID) [PMID 35831314]; SMAD4 (BioGRID) [PMID 31932471]; SNAP47 (IntAct) [PMID 26359495]; SPAG9 (BioGRID) [PMID 35831314]; SPINT2 (BioGRID) [PMID 26186194]; SSB (IntAct/DIP/BioGRID) [PMID 18292223]; SSX2 (HPRD) [PMID 12007189]; SSX2B (HPRD) [PMID 12007189]; STK26 (BioGRID) [PMID 35831314]; STX6 (BioGRID) [PMID 34079125]; TATDN3 (BioGRID) [PMID 35271311]; TBC1D22A (BioGRID) [PMID 26186194]; TBC1D22B (IntAct) [PMID 23572552]; TCL1B (IntAct/BioGRID) [PMID 26186194, 28514442, 33961781]; TGOLN2 (BioGRID) [PMID 35696571]; TMEM87A (BioGRID) [PMID 35271311]; TMEM9 (BioGRID) [PMID 33961781].
ARFGEF1 interacts with TMEM9B (BioGRID) [PMID 33961781]; TRIM16 (BioGRID) [PMID 35831314]; TRIM67 (BioGRID) [PMID 36215168]; UBE2Q1 (BioGRID) [PMID 35831314]; UPK2 (BioGRID) [PMID 33961781]; VCL (BIND) [PMID 15163412]; VIRMA (BioGRID) [PMID 29507755]; VSIG4 (BioGRID) [PMID 33961781].